Compound: SB-710903
Species: Homo sapiens
Database: Probes & Drugs

Targets (5):
- TNIK (TRAF2 and NCK interacting kinase): inhibitor; biochemical pActivity 5.79
- MCM5 (minichromosome maintenance complex component 5): inhibitor; biochemical pActivity 5.7
- GSK3B (glycogen synthase kinase 3 beta): biochemical pActivity 6.9
- GSK3A (glycogen synthase kinase 3 alpha): biochemical pActivity 6.9
- NLK (nemo like kinase): inhibitor; biochemical pActivity 5.72
